hepatopulmonary syndrome
Saccharomyces cerevisiae S288C, Alliance of Genome Resources disease annotations

A syndrome characterized by the clinical triad of advanced chronic liver disease, pulmonary vascular dilatations, and reduced arterial oxygenation (HYPOXEMIA) in the absence of intrinsic cardiopulmonary disease. This syndrome is common in the patients with LIVER CIRRHOSIS or portal hypertension (HYPERTENSION, PORTAL).

Identifier: DOID:900
Synonyms: hepato pulmonary syndrome; hepato-pulmonary syndromes; hepatopulmonary syndromes
Parent terms: is a syndrome; is a liver disease; is a lung disease
Evidence codes: IEA electronic annotation

Associated genes (1):
- HMX1 (Hmx1p): marker via orthology, IEA based on Hmox1 (Rno)
